# cell cortex

Organism: Dictyostelium discoideum
Source: Gene Ontology annotations
Aspect: cellular component
Evidence codes: IBA biological aspect of ancestor; IDA direct assay; IEA electronic annotation; IMP mutant phenotype; TAS traceable author statement

The region of a cell that lies just beneath the plasma membrane and often, but not always, contains a network of actin filaments and associated proteins.

Genes annotated directly (113):
- abpA (actin binding protein A): located in, IDA (existence overlaps cell migration) PMID:28409084; IEA
- abpC (actin binding protein): part of, IDA PMID:15383615; IDA (part of asexual reproduction) PMID:18269770
- acbA (acyl-CoA binding protein): located in, IMP PMID:20472692
- act1 (hypothetical protein): is active in, IDA (existence overlaps cell migration) PMID:28409084
- act10 (hypothetical protein): located in, IDA (existence overlaps cell migration) PMID:28409084
- act11 (hypothetical protein): is active in, IDA (existence overlaps cell migration) PMID:28409084
- act12 (hypothetical protein): is active in, IDA (existence overlaps cell migration) PMID:28409084
- act13 (hypothetical protein): is active in, IDA (existence overlaps cell migration) PMID:28409084
- act14 (hypothetical protein): is active in, IDA (existence overlaps cell migration) PMID:28409084
- act15 (hypothetical protein): is active in, IDA (existence overlaps cell migration) PMID:28409084
- act16 (hypothetical protein): is active in, IDA (existence overlaps cell migration) PMID:28409084
- act19 (hypothetical protein): is active in, IDA (existence overlaps cell migration) PMID:28409084
- act2 (hypothetical protein): is active in, IDA (existence overlaps cell migration) PMID:28409084
- act20 (hypothetical protein): is active in, IDA (existence overlaps cell migration) PMID:28409084
- act21 (hypothetical protein): is active in, IDA (existence overlaps cell migration) PMID:28409084
- act22 (hypothetical protein): located in, IDA (existence overlaps cell migration) PMID:28409084
- act3 (hypothetical protein): located in, IDA (existence overlaps cell migration) PMID:28409084
- act4 (hypothetical protein): is active in, IDA (existence overlaps cell migration) PMID:28409084
- act5 (hypothetical protein): is active in, IDA (existence overlaps cell migration) PMID:28409084
- act6 (hypothetical protein): is active in, IDA (existence overlaps cell migration) PMID:28409084
- act7 (hypothetical protein): is active in, IDA (existence overlaps cell migration) PMID:28409084
- act8 (hypothetical protein): is active in, IDA (existence overlaps cell migration) PMID:28409084
- act9 (hypothetical protein): is active in, IDA (existence overlaps cell migration) PMID:28409084
- arcA (actin related protein 2/3 complex, 41 kDa subunit): located in, IDA PMID:21710202; IEA
- arpB (actin related protein 2): colocalizes with, IDA PMID:17553489 | located in, IEA
- cadA (calcium-dependent cell adhesion molecule-1): located in, TAS PMID:15366765
- cap (cyclase associated protein): located in, IDA PMID:16138906
- cbpC (calcium-binding protein): located in, IDA PMID:15843041
- ChLim (LIM-type zinc finger-containing protein): located in, IDA PMID:15962002
- cln5 (hypothetical protein): is active in, IDA (part of sorocarp development) PMID:30048658
- corA (WD-40 repeat-containing protein): located in, IDA PMID:8380174
- ctxA (actin binding protein): is active in, IDA PMID:8752217 | located in, IDA (existence overlaps cell motility) PMID:22302991; IEA
- ctxB (cortexillin II): is active in, IDA PMID:8752217 | located in, IEA
- cupA (calcium up-regulated protein): colocalizes with, IDA PMID:14871937; IBA
- cupB (calcium up-regulated protein): colocalizes with, IDA PMID:14871937; IBA
- cupC (calcium up-regulated protein): colocalizes with, IDA PMID:14871937; IBA
- cupD (calcium up-regulated protein): colocalizes with, IDA PMID:14871937; IBA
- cupF (calcium up-regulated protein): colocalizes with, IDA PMID:14871937; IBA
- cupG (calcium up-regulated protein): colocalizes with, IDA PMID:14871937; IBA
- D2 (hypothetical protein): located in, IDA (part of response to cAMP) PMID:29626371
- DDB_G0271806 (RapGAP/RanGAP domain-containing protein): located in, IDA (existence overlaps response to cAMP) PMID:19284976
- DDB_G0271812 (hypothetical protein): is active in, IDA PMID:37010470
- DDB_G0276969 (hypothetical protein): located in, IDA (part of response to cAMP) PMID:29626371
- DDB_G0279649 (Arf GTPase activating protein): located in, IMP PMID:23264736
- DDB_G0284065 (RapGAP/RanGAP domain-containing protein): located in, TAS PMID:24513283
- DDB_G0287875 (ras association domain-containing protein): located in, IDA (part of response to cAMP) PMID:40934557
- DDB_G0288977 (IQGAP-related protein): is active in, IBA | located in, IDA (part of cellular response to folic acid; part of cellular response to cAMP) PMID:30622175
- DDB_G0294557 (hypothetical protein): located in, IDA PMID:24807902
- dhcA (cytoplasmic dynein heavy chain): is active in, IBA | located in, IDA PMID:15186508
- docD (DOCK family protein): located in, IDA (existence overlaps response to cAMP) PMID:19037099
- dscA-1 (discoidin I, A chain): located in, IDA (existence overlaps asexual reproduction) PMID:36165849
- dscA-2 (discoidin I, A chain): located in, IDA (existence overlaps asexual reproduction) PMID:36165849
- dwwA (WW domain-containing protein): located in, IDA PMID:14595117; IEA
- efa1B (elongation factor 1 beta): located in, IDA PMID:11479029
- efaAI (elongation factor 1 alpha): located in, IDA PMID:2404981; IEA
- efaAII (elongation factor 1 alpha): located in, IDA PMID:2404981; IEA
- enlA (actin binding protein): located in, IDA PMID:17050732
- erkA (ERK subfamily protein kinase): is active in, IDA (existence overlaps cellular response to cAMP) PMID:12062087
- forA (actin binding protein): located in, IDA PMID:26415699
- forE (actin binding protein): part of, IDA PMID:30808751
- forH (actin binding protein): located in, IEA | part of, IDA PMID:30808751
- fpaA (cytosolic glycoprotein FP21): part of, IDA PMID:11358877
- fpaB-1 (cytosolic glycoprotein FP21): part of, IDA PMID:11358877
- fpaB-2 (cytosolic glycoprotein FP21): part of, IDA PMID:11358877
- fttB (hypothetical protein): located in, IDA PMID:20951045
- gapA (IQGAP-related protein): is active in, IBA | located in, IDA PMID:21085675; IEA
- gbpC (DEP domain-containing protein): located in, IDA PMID:22119747
- gefQ (Ras guanine nucleotide exchange factor Q): is active in, IDA (existence overlaps response to cAMP; existence overlaps asexual reproduction) PMID:18504297
- gxcB (RhoGEF domain-containing protein): located in, IDA PMID:16781009
- gxcDD (Arf GTPase activating protein): located in, IMP PMID:17584488
- gxcM (DH domain-containing protein): is active in, IDA PMID:37010470
- krsA (MST subfamily kinase): located in, IMP PMID:16842885
- limB (LIM-type zinc finger-containing protein): located in, IDA PMID:10749929; IEA
- limC (LIM-type zinc finger-containing protein): located in, IDA PMID:12374734; IEA
- limD1 (LIM-type zinc finger-containing protein): located in, IDA PMID:12374734; IEA
- mekA (MAP kinase kinase): is active in, IDA (existence overlaps cellular response to cAMP) PMID:12062087
- mhcA (myosin II heavy chain): is active in, IDA PMID:16461463 | located in, IEA
- mhkA (Alpha kinase family protein): part of, IDA PMID:11369235; IDA PMID:16372899
- mhkC (Alpha kinase family protein): located in, IDA PMID:12475956; IEA
- mkkA (F-box-containing protein): located in, IDA PMID:9832508
- mtaA (XMAP215 family protein): located in, IDA PMID:15186508
- myoI (class VII unconventional myosin): located in, IDA PMID:34042588; IDA (part of response to cAMP) PMID:40661508
- pakA (PAKA subfamily protein kinase): located in, IDA PMID:12952073
- pakB (PAKA subfamily protein kinase): located in, IDA PMID:23699396
- phdA (PH domain-containing protein): colocalizes with, IDA PMID:17553489
- phg2 (ARK family protein kinase): colocalizes with, IDA PMID:17371831
- pikB (phosphatidylinositol-4,5-diphosphate 3-kinase): located in, IDA PMID:16968699
- pkbA (AKT family protein kinase): located in, IDA PMID:16968699
- pldB (phospholipase D1): located in, IDA PMID:18164290; IEA
- proC (profilin III): is active in, IBA | part of, IDA PMID:17467078
- pyk3 (DPYK family protein kinase): located in, IDA (existence overlaps response to sorbitol) PMID:25143406
- rac1A (Rho GTPase): located in, IDA PMID:22302991
- racE (Rho GTPase): part of, IDA PMID:11782490; IDA PMID:9168476
- racF1 (Rho GTPase): part of, IDA PMID:10198067
- rapA (Ras GTPase): is active in, IDA (existence starts and ends during mitotic prophase) PMID:25298405
- rapgap1 (RapGAP/RanGAP domain-containing protein): is active in, IDA (existence starts and ends during cellular response to cAMP) PMID:18039932 | located in, IEA
- rapgapB (RapGAP/RanGAP domain-containing protein): is active in, IDA (existence overlaps response to cAMP) PMID:18039932
- rasB (Ras GTPase): part of, IDA PMID:24986648
- rasG (Ras GTPase): part of, IDA PMID:24986648
- rckA (RGS domain-containing protein): located in, IDA (existence starts and ends during cellular response to cAMP) PMID:12686622
- rgaA (IQGAP-related protein): is active in, IBA | located in, IDA PMID:11447112; TAS PMID:17897809; IDA PMID:8830653; IEA
- rps6 (40S ribosomal protein S6): located in, IDA PMID:21314671
- sadA (substrate adhesion molecule): colocalizes with, IDA PMID:12499361
- sahA (AdoHyc hydrolase): located in, IDA PMID:15358428
- scrA (hypothetical protein): located in, IDA PMID:16581519
- shkA (SH2 domain-containing protein): located in, IDA PMID:11274054
- smkA (EVH1 domain-containing protein): located in, IDA PMID:16107728; IEA
- talB (hypothetical protein): located in, IDA PMID:15141168; IEA
- trap1 (heat shock protein Hsp90 family protein): colocalizes with, IDA PMID:15507488; IDA PMID:15652353 | located in, IEA
- vasP (vasodilator-stimulated phosphoprotein): located in, IDA PMID:12388544; IEA
- vinA (vinculin A): located in, IDA PMID:19065153; IEA
- wasA (Wiscott-Aldrich syndrome protein): located in, IDA PMID:37010470
- zizB (DOCK family protein): located in, IDA PMID:22366457

Genes annotated directly: is active in, IBA (10):
- DDB_G0268406 (hypothetical protein)
- DDB_G0269648 (hypothetical protein)
- DDB_G0272855 (hypothetical protein)
- DDB_G0277613 (hypothetical protein)
- DDB_G0282257 (hypothetical protein)
- DDB_G0282259 (hypothetical protein)
- DDB_G0283161 (hypothetical protein)
- DDB_G0289033 (growth-arrest-specific protein 2 domain-containing protein)
- proA (profilin I)
- proB (profilin II)

Genes annotated directly: located in, IEA (17):
pten, arpC, grlA, arcB, DDB_G0292036, twfA, corB, arcD, limE, arcC, dynD, DAip1, arcE, myoB, myoD, talA, paxB

Genes annotated directly: colocalizes with, IBA (4):
- cupJ (cup family protein)
- cupI (cup family protein)
- cupH (cup family protein)
- DDB_G0289309 (hypothetical protein)

Further genes annotated to more specific terms (52):
qkgA-1, exoc8, mhkB, myoC, abpD, DDB_G0277615, DDB_G0270132, DDB_G0277115, exoc1, exoc7, act17, kif5, hipA, elmoE, exoc5, exoc3, exoc2, hatC, DDB_G0295683, abpE-2, act24, hspB, coaA, gmfA, exoc4,
aarA, DDB_G0283837, qkgA-2, mhkD, hatB, abpB, mlcD, acpA, DDB_G0290593, myoF, gxcA, forG, exoc6, myoE, dcsA, ak1, sgcA, forC, abpE-1, acpB, hatA, arkA, DDB_G0283827, fia, fip-1,
DDB_G0270134, fip-2

Identifier: GO:0005938
Parent terms: is a cytoplasm; part of cell periphery
Child terms with annotated genes: exocyst (8); cortical cytoskeleton (80); cell cortex region (18)
